collagen binding
Xenopus tropicalis, Gene Ontology annotations

Binding to collagen, a group of fibrous proteins of very high tensile strength that form the main component of connective tissue in animals. Collagen is highly enriched in glycine (some regions are 33% glycine) and proline, occurring predominantly as 3-hydroxyproline (about 20%).

Identifier: GO:0005518
Parent terms: is a protein-containing complex binding
Child terms with annotated genes: collagen V binding (2); collagen binding involved in cell-matrix adhesion (1)
Aspect: molecular function
Evidence codes: IBA biological aspect of ancestor; IEA electronic annotation

Genes annotated directly (5):
- p3h4 (prolyl 3-hydroxylase family member 4 (non-enzymatic)): contributes to, IBA
- ddr2 (discoidin domain receptor tyrosine kinase 2): enables, IEA; IBA
- crtap (cartilage associated protein): contributes to, IBA
- ddr2l (discoidin domain receptor tyrosine kinase 2 like): enables, IEA; IBA
- serpinh1 (serpin peptidase inhibitor, clade H (heat shock protein 47), member 1, (collagen binding protein 1)): enables, IEA

Genes annotated directly: enables, IBA (4):
pcolce, ddr1, lum, pcolce2

Further genes annotated to more specific terms (3):
- itgb1 (integrin subunit beta 1)
- ecm2.2 (extracellular matrix protein 2, female organ and adipocyte specific, gene 2)
- ecm2 (extracellular matrix protein 2, female organ and adipocyte specific, gene 1)
